ML-7
Homo sapiens, DSigDB

Evidence: PubChem bioassay activity

Targets (6):
- ATXN2 (ataxin 2): Potency 12.5893 uM; Potency 28.1838 uM
- CYP1A2 (cytochrome P450 family 1 subfamily A member 2)
- CYP2D6 (cytochrome P450 family 2 subfamily D member 6 (gene/pseudogene)): Potency 10.0 uM
- CYP3A4 (cytochrome P450 family 3 subfamily A member 4): Potency 12.5893 uM
- DRD1 (dopamine receptor D1): Potency 14.1254 uM
- TDP1 (tyrosyl-DNA phosphodiesterase 1): Potency 8.1995 uM; Potency 12.9953 uM
